# Zellweger syndrome

Organism: Homo sapiens
Source: Enrichr library Jensen DISEASES
Set type: genes associated with a disease
Resource: http://diseases.jensenlab.org/

Genes (11):
PEX6, PEX3, PEX10, PEX16, PEX2, PEX13, PEX5, PEX1, PEX14, PEX12, PEX26
